Nocturia
Homo sapiens, DisGeNET, all sources

UMLS: C0028734
Class: Disease or Syndrome

Score 0.1 to 0.3 (8):
- SLC25A4 (solute carrier family 25 member 4)
- CLCNKB (chloride voltage-gated channel Kb)
- DBH (dopamine beta-hydroxylase)
- POLG (DNA polymerase gamma, catalytic subunit)
- SLC12A3 (solute carrier family 12 member 3)
- POLG2 (DNA polymerase gamma 2, accessory subunit)
- RRM2B (ribonucleotide reductase regulatory TP53 inducible subunit M2B)
- TWNK (twinkle mtDNA helicase)

Score below 0.1, mostly text-mined (20):
AVP CLOCK KLK3 AMBP ARNT GJA5 GJB2 PLAG1 PROS1 TGFB1 TLR4 TNS1 WIPF1 NPEPPS ARIH1 PSAT1 CPAP PDSS2 MIA3 PSS
